Organism: Mus musculus
Source: Gene Ontology annotations
Aspect: molecular function
Evidence codes: IBA biological aspect of ancestor; IEA electronic annotation; ISO sequence orthology; ISS sequence or structural similarity

Genes annotated directly (5):
- Dph3 (diphthamine biosynthesis 3): enables, ISS
- Fxn (frataxin): enables, IBA; IEA; ISO
- Pcbp1 (poly(rC) binding protein 1): enables, ISO (part of protein maturation; directly positively regulates deoxyhypusine monooxygenase activity) PMID:24843120
- Pcbp2 (poly(rC) binding protein 2): enables, ISO (part of protein maturation; occurs in cytosol; directly positively regulates deoxyhypusine monooxygenase activity) PMID:24843120
- Trf (transferrin): enables, IEA; ISO

GO term: iron chaperone activity
Directly binding to and delivering iron ions to a target protein.
Identifier: GO:0034986
Synonyms: iron carrier activity
Parent terms: is a metallochaperone activity
